# ESTRADIOL CYPIONATE

Organism: Homo sapiens
Source: Probes & Drugs

Targets (15):
- ADORA3 (adenosine A3 receptor): biochemical pActivity 5.0
- AR (androgen receptor): biochemical pActivity 6.13
- BECN1 (beclin 1): binding agent
- CHRNA4 (cholinergic receptor nicotinic alpha 4 subunit): modulator
- ESR1 (estrogen receptor 1): agonist; biochemical pActivity 6.42; drug target
- ESR2 (estrogen receptor 2): agonist
- GPER1 (G protein-coupled estrogen receptor 1): agonist
- HSD17B2 (hydroxysteroid 17-beta dehydrogenase 2): substrate
- MT-ATP6 (mitochondrially encoded ATP synthase 6): binding agent
- NCOA2 (nuclear receptor coactivator 2): allosteric modulator
- NR1I2 (nuclear receptor subfamily 1 group I member 2): agonist
- PDE3A (phosphodiesterase 3A): biochemical pActivity 4.9
- PDE4A (phosphodiesterase 4A): biochemical pActivity 4.75
- PGR (progesterone receptor): biochemical pActivity 5.78
- PTGS1 (prostaglandin-endoperoxide synthase 1): biochemical pActivity 5.36
